Organism: Schizosaccharomyces pombe
Source: PomBase single-locus phenotype annotations

Genes whose perturbation gives this phenotype (1):
- srr1 (SRR1 family protein, DNA-repair associated protein, Srr1, conflicting annotations across species): srr1delta (deletion, microscopy) PMID:37237082

Phenotype: increased number of Rpa2 foci during vegetative growth
A cell phenotype in which the number of sites at which the protein Rpa2 accumulates is greater than normal during vegetative growth.
Identifier: FYPO:0008094
Parent terms: is a abnormal cellular physical quality phenotype
